Organism: Sus scrofa
Source: Gene Ontology annotations
Aspect: biological process
Evidence codes: IBA biological aspect of ancestor; IEA electronic annotation

Genes annotated directly (3):
- ADCYAP1 (adenylate cyclase activating polypeptide 1): involved in, IBA
- MC1R (melanocortin 1 receptor): involved in, IBA; IEA
- PJA2 (praja ring finger ubiquitin ligase 2): involved in, IBA; IEA

Genes annotated directly: involved in, IEA (7):
ADIPOQ CALCR MYOM1 NPS NPSR1 MIF RAMP3

GO term: positive regulation of cAMP/PKA signal transduction
Any process that activates or increases the frequency, rate or extent of cAMP/PKA signal transduction.
Identifier: GO:0141163
Synonyms: positive regulation of cAMP/PKA signaling
Parent terms: is a regulation of cAMP/PKA signal transduction; is a positive regulation of intracellular signal transduction
Regulates: positively regulates cAMP/PKA signal transduction
